Cell type: Principal cells (Collecting duct system), Kidney
Species: Homo sapiens
Database: ScType database
Tissue: Kidney

Expressed markers (14):
APELA AQP2 AQP3 AVPR2 CLDN4 ELF5 FXYD4 GATA3 HSD11B2 KCNE1 KCNJ1 SCNN1G STC1 TBX3
